# PD232167

Organism: Homo sapiens
Source: Probes & Drugs

Targets (4):
- MAPT (microtubule associated protein tau): biochemical pActivity 5.05
- POLB (DNA polymerase beta): biochemical pActivity 5.05
- TGR: biochemical pActivity 4.3
- TP53 (tumor protein p53): biochemical pActivity 7.7
